peroxisome biogenesis disorder 10B
Danio rerio, Alliance of Genome Resources disease annotations

A peroxisomal biogenesis disorder that is characterized by the overlapping phenotypes of neonatal adrenoleukodystrophy and infantile Refsum disease and that has material basis in compound heterozygous mutation in the PEX3 gene on chromosome 6q24.

Identifier: DOID:0081440
Synonyms: PBD10B
Parent terms: is a autosomal recessive disease; is a peroxisomal biogenesis disorder
Evidence codes: IEA electronic annotation

Associated genes (1):
- pex3 (peroxisomal biogenesis factor 3): implicated via orthology, IEA based on PEX3 (Hsa)
